# GBR 12909 dihydrochloride CTD 00001970

Organism: Homo sapiens
Source: Enrichr library DSigDB
Set type: genes related to a drug: targets, kinase assay hits, perturbation signatures and literature links
Resource: http://tanlab.ucdenver.edu/DSigDB/DSigDBv1.0/

Genes (16):
- SLC6A3 (solute carrier family 6 member 3)
- CYP3A4 (cytochrome P450 family 3 subfamily A member 4)
- GDNF (glial cell derived neurotrophic factor)
- RGS4 (regulator of G protein signaling 4)
- TDP1 (tyrosyl-DNA phosphodiesterase 1)
- CYP2C19 (cytochrome P450 family 2 subfamily C member 19)
- PPARD (peroxisome proliferator activated receptor delta)
- CYP2C8 (cytochrome P450 family 2 subfamily C member 8)
- ABCB1 (ATP binding cassette subfamily B member 1)
- KCNH2 (potassium voltage-gated channel subfamily H member 2)
- SLC18A2 (solute carrier family 18 member A2)
- CYP19A1 (cytochrome P450 family 19 subfamily A member 1)
- CYP2E1 (cytochrome P450 family 2 subfamily E member 1)
- MPHOSPH8 (M-phase phosphoprotein 8)
- AR (androgen receptor)
- GMNN (geminin DNA replication inhibitor)
